Organism: Mus musculus
Source: MSigDB 2026.2.Mm, Mammalian Phenotype Ontology

Members (6):
- Plcg2 (phospholipase C, gamma 2)
- Adgrg3 (adhesion G protein-coupled receptor G3)
- Niban3 (niban apoptosis regulator 3)
- Card11 (caspase recruitment domain family, member 11)
- Cd79a (CD79A antigen (immunoglobulin-associated alpha))
- Ppic (peptidylprolyl isomerase C)

Set: MP_INCREASED_TRANSITIONAL_STAGE_T2_B_CELL_NUMBER
greater number of a type of a transitional stage B cell that has the phenotype surface IgM-positive, surface IgD-postive, CD21-positive, CD23-positive, CD62L-negative, and is located in the splenic B follicles
Exact source: MP:0009925
